Set: HBEGF
Species: Homo sapiens
Database: Harmonizome dataset Pathway Commons Protein-Protein Interactions
Description: heparin-binding EGF-like growth factor.  (NCBI Entrez Gene Database, 1839)
Link: http://www.ncbi.nlm.nih.gov/gene/1839
Set type: interacting protein
Association: protein-protein associations from low-throughput or high-throughput protein-protein interaction data
Measurement: association by data aggregation

Genes (116):
- ABI1 (abl interactor 1)
- ABI2 (abl interactor 2)
- ADAM17 (ADAM metallopeptidase domain 17)
- AKT1 (AKT serine/threonine kinase 1)
- AKT2 (AKT serine/threonine kinase 2)
- AKT3 (AKT serine/threonine kinase 3)
- BAG1 (BAG cochaperone 1)
- BAIAP2 (BAR/IMD domain containing adaptor protein 2)
- BCL6 (BCL6 transcription repressor)
- BCR (BCR activator of RhoGEF and GTPase)
- BRK1 (BRICK1 subunit of SCAR/WAVE actin nucleating complex)
- BTK (Bruton tyrosine kinase)
- CD247 (CD247 molecule)
- CD28 (CD28 molecule)
- CD3G (CD3 gamma subunit of T-cell receptor complex)
- CD44 (CD44 molecule (IN blood group))
- CD80 (CD80 molecule)
- CD82 (CD82 molecule)
- CD86 (CD86 molecule)
- CD9 (CD9 molecule)
- CEP43 (centrosomal protein 43)
- CNTRL (centriolin)
- CPSF6 (cleavage and polyadenylation specific factor 6)
- CUX1 (cut like homeobox 1)
- CYFIP2 (cytoplasmic FMR1 interacting protein 2)
- EGFR (epidermal growth factor receptor)
- ERBB2 (erb-b2 receptor tyrosine kinase 2)
- ERBB3 (erb-b2 receptor tyrosine kinase 3)
- ERBB4 (erb-b2 receptor tyrosine kinase 4)
- FBLN1 (fibulin 1)
- FCGR1A (Fc gamma receptor Ia)
- FCGR2A (Fc gamma receptor IIa)
- FCGR3A (Fc gamma receptor IIIa)
- FGF1 (fibroblast growth factor 1)
- FGF10 (fibroblast growth factor 10)
- FGF16 (fibroblast growth factor 16)
- FGF17 (fibroblast growth factor 17)
- FGF18 (fibroblast growth factor 18)
- FGF19 (fibroblast growth factor 19)
- FGF2 (fibroblast growth factor 2)
- FGF20 (fibroblast growth factor 20)
- FGF22 (fibroblast growth factor 22)
- FGF23 (fibroblast growth factor 23)
- FGF3 (fibroblast growth factor 3)
- FGF4 (fibroblast growth factor 4)
- FGF5 (fibroblast growth factor 5)
- FGF6 (fibroblast growth factor 6)
- FGF7 (fibroblast growth factor 7)
- FGF8 (fibroblast growth factor 8)
- FGF9 (fibroblast growth factor 9)
- FGFR1 (fibroblast growth factor receptor 1)
- FGFR1OP2 (FGFR1 oncogene partner 2)
- FGFR2 (fibroblast growth factor receptor 2)
- FGFR3 (fibroblast growth factor receptor 3)
- FGFR4 (fibroblast growth factor receptor 4)
- FYN (FYN proto-oncogene, Src family tyrosine kinase)
- GAB1 (GRB2 associated binding protein 1)
- GAB2 (GRB2 associated binding protein 2)
- GRAP2 (GRB2 related adaptor protein 2)
- GRB2 (growth factor receptor bound protein 2)
- HRAS (HRas proto-oncogene, GTPase)
- IGHG1 (immunoglobulin heavy constant gamma 1 (G1m marker))
- IGHG2 (immunoglobulin heavy constant gamma 2 (G2m marker))
- IGHG3 (immunoglobulin heavy constant gamma 3 (G3m marker))
- IGHG4 (immunoglobulin heavy constant gamma 4 (G4m marker))
- IGKC (immunoglobulin kappa constant)
- IGKV1-5 (immunoglobulin kappa variable 1-5)
- IGKV4-1 (immunoglobulin kappa variable 4-1)
- IGLC1 (immunoglobulin lambda constant 1)
- IGLC2 (immunoglobulin lambda constant 2)
- IGLC3 (immunoglobulin lambda constant 3 (Kern-Oz+ marker))
- IGLC6 (immunoglobulin lambda constant 6)
- ITK (IL2 inducible T cell kinase)
- KL (klotho)
- KLB (klotho beta)
- KRAS (KRas proto-oncogene, GTPase)
- LAT (linker for activation of T cells)
- LAT2 (linker for activation of T cells family member 2)
- LCK (LCK proto-oncogene, Src family tyrosine kinase)
- LCP2 (lymphocyte cytosolic protein 2)
- LRRFIP1 (LRR binding FLII interacting protein 1)
- LTBP3 (latent transforming growth factor beta binding protein 3)
- MMP2 (matrix metallopeptidase 2)
- MMP3 (matrix metallopeptidase 3)
- MMP7 (matrix metallopeptidase 7)
- MMP9 (matrix metallopeptidase 9)
- MYO18A (myosin XVIIIA)
- NCKAP1 (NCK associated protein 1)
- NRAS (NRAS proto-oncogene, GTPase)
- NRDC (nardilysin convertase)
- PDPK1 (3-phosphoinositide dependent protein kinase 1)
- PIK3CA (phosphatidylinositol-4,5-bisphosphate 3-kinase catalytic subunit alpha)
- PIK3CB (phosphatidylinositol-4,5-bisphosphate 3-kinase catalytic subunit beta)
- PIK3R1 (phosphoinositide-3-kinase regulatory subunit 1)
- PLCG1 (phospholipase C gamma 1)
- PLCG2 (phospholipase C gamma 2)
- RAC1 (Rac family small GTPase 1)
- RHOA (ras homolog family member A)
- S100A4 (S100 calcium binding protein A4)
- SHC1 (SHC adaptor protein 1)
- SOS1 (SOS Ras/Rac guanine nucleotide exchange factor 1)
- SRC (SRC proto-oncogene, non-receptor tyrosine kinase)
- STAT5A (signal transducer and activator of transcription 5A)
- SYK (spleen associated tyrosine kinase)
- TEC (tec protein tyrosine kinase)
- TRIM24 (tripartite motif containing 24)
- TXK (TXK tyrosine kinase)
- VAV1 (vav guanine nucleotide exchange factor 1)
- VAV2 (vav guanine nucleotide exchange factor 2)
- VAV3 (vav guanine nucleotide exchange factor 3)
- WASF1 (WASP family member 1)
- WASF2 (WASP family member 2)
- WASF3 (WASP family member 3)
- YES1 (YES proto-oncogene 1, Src family tyrosine kinase)
- ZBTB16 (zinc finger and BTB domain containing 16)
- ZMYM2 (zinc finger MYM-type containing 2)
